# interleukin-22 binding

Organism: Canis lupus familiaris
Source: Gene Ontology annotations
Aspect: molecular function
Evidence codes: IEA electronic annotation

Binding to interleukin-22.

Genes annotated directly (1):
- IL22RA2 (interleukin 22 receptor subunit alpha 2): enables, IEA

Identifier: GO:0042017
Synonyms: IL-22 binding
Parent terms: is a cytokine binding
